Curated Gene Ontology annotations of one organism
Evidence codes: ISS sequence or structural similarity

mitochondrial inner membrane (cellular component, GO:0005743)
- MT-CYB (Cytochrome b): located in, ISS

Organism: Euryzygomatomys spinosus
